Organism: Homo sapiens
Source: CellMarker 2.0
Tissue: Lymph
Condition: Acute T Lymphoblastic Leukaemia

Marker genes (6):
- LMO2 (LIM domain only 2): experiment (PMID 30938820)
- TAL1 (TAL bHLH transcription factor 1, erythroid differentiation factor): experiment (PMID 30938820)
- LMO1 (LIM domain only 1): experiment (PMID 30938820)
- USP7 (ubiquitin specific peptidase 7): experiment (PMID 30938820)
- MYC (MYC proto-oncogene, bHLH transcription factor): experiment (PMID 30938820)
- TAL2 (TAL bHLH transcription factor 2): experiment (PMID 30938820)

Cell type: T cell, Lymph, Acute T Lymphoblastic Leukaemia
Cell Ontology: CL:0000084
Papers: Genome-Wide Association Study of Susceptibility Loci for T-Cell Acute Lymphoblastic Leukemia in Children. Journal of the National Cancer Institute 2019 (PMID 30938820)
